Organism: Mus musculus
Source: miEAA, NPInter mature

microRNAs (5):
mmu-miR-1896 mmu-miR-455-3p mmu-miR-1943-5p mmu-miR-31-3p mmu-miR-488-3p

microRNA set: Nbeal1
